Organism: Danio rerio
Source: FishEnrichr library Phenotype GeneRIF Predicted zscore
Set type: genes predicted for the term from their co-expression with genes already linked to it

Genes (97):
- ruvbl1 (RuvB-like AAA ATPase 1)
- gar1 (GAR1 ribonucleoprotein)
- gbx1 (gastrulation brain homeobox 1)
- msgn1 (mesogenin 1)
- elavl1a (ELAV like RNA binding protein 1a)
- dtl (denticleless E3 ubiquitin protein ligase adapter)
- sae1 (SUMO1 activating enzyme subunit 1)
- panx1a (pannexin 1a)
- smarca4a (SWI/SNF related BAF chromatin remodeling complex subunit ATPase 4a)
- yap1 (Yes1 associated transcriptional regulator)
- bms1 (BMS1 ribosome biogenesis factor)
- vangl2 (VANGL planar cell polarity protein 2)
- wnt11 (wingless-type MMTV integration site family, member 11)
- cdkn1ca (cyclin dependent kinase inhibitor 1Ca)
- smo (smoothened, frizzled class receptor)
- snu13b (SNU13 homolog, small nuclear ribonucleoprotein b (U4/U6.U5))
- prim1 (DNA primase subunit 1)
- selenoh (selenoprotein H)
- ddx39ab (DExD-box helicase 39Ab)
- arf1 (ARF GTPase 1)
- ncaph (non-SMC condensin I complex, subunit H)
- lft1 (lefty1)
- etv4 (ETS variant transcription factor 4)
- foxa2 (forkhead box A2)
- racgap1 (Rac GTPase activating protein 1)
- cdx4 (caudal type homeobox 4)
- her8a (hairy-related 8a)
- nucleolin (nucleolin multifunctional protein)
- pes1 (pescadillo ribosomal biogenesis factor 1)
- foxi1 (forkhead box i1)
- dld (deltaD)
- tbx16 (T-box transcription factor 16)
- tp53 (tumor protein p53)
- gsc (goosecoid)
- fgfr1a (fibroblast growth factor receptor 1a)
- ddx27 (DEAD-box helicase 27)
- ruvbl2 (RuvB-like AAA ATPase 2)
- ephb4b (eph receptor B4b)
- fbl (fibrillarin rRNA 2'-O-methyltransferase)
- pard6gb (par-6 family cell polarity regulator gamma b)
- ssrp1a (structure specific recognition protein 1a)
- ttk (ttk protein kinase)
- cdk2 (cyclin dependent kinase 2)
- dlx3b (distal-less homeobox 3b)
- wnt5b (wingless-type MMTV integration site family, member 5b)
- ror2 (receptor tyrosine kinase-like orphan receptor 2)
- dvl2 (dishevelled segment polarity protein 2)
- id1 (inhibitor of DNA binding 1, HLH protein)
- fzd7a (frizzled class receptor 7a)
- apela (apelin receptor early endogenous ligand)
- snai1a (snail family zinc finger 1a)
- vrtn (vertebrae development associated)
- fgf3 (fibroblast growth factor 3)
- dpy30 (dpy-30 histone methyltransferase complex regulatory subunit)
- esco2 (establishment of sister chromatid cohesion N-acetyltransferase 2)
- metap2b (methionyl aminopeptidase 2b)
- foxa3 (forkhead box A3)
- her7 (hairy and enhancer of split related-7)
- bmp2b (bone morphogenetic protein 2b)
- lft2 (lefty2)
- ajuba (ajuba LIM protein)
- wls (Wnt ligand secretion mediator)
- ybx1 (Y box binding protein 1)
- rac1a (Rac family small GTPase 1a)
- nop10 (NOP10 ribonucleoprotein homolog (yeast))
- actl6a (actin like 6A)
- nog1 (noggin 1)
- ryk (receptor like tyrosine kinase)
- ccnd1 (cyclin D1)
- unga (uracil DNA glycosylase a)
- dkc1 (dyskerin pseudouridine synthase 1)
- slc43a1a (solute carrier family 43 member 1a)
- arf5 (ADP-ribosylation factor 5)
- hcfc1a (host cell factor C1a)
- efnb2b (ephrin B2b)
- gpc4 (glypican 4)
- hdac1 (histone deacetylase 1)
- fzd7b (frizzled class receptor 7b)
- gspt1l (G1 to S phase transition 1, like)
- rbmx (RNA binding motif protein X-linked)
- meox1 (mesenchyme homeobox 1)
- hes6 (hes family bHLH transcription factor 6)
- sox11b (SRY-box transcription factor 11b)
- hes3 (hes family bHLH transcription factor 3)
- nxt2 (nuclear transport factor 2-like export factor 2)
- aurkb (aurora kinase B)
- dlx5a (distal-less homeobox 5a)
- dkk1b (dickkopf WNT signaling pathway inhibitor 1b)
- sec13 (SEC13 homolog, nuclear pore and COPII coat complex component)
- hells (helicase, lymphoid specific)
- tbxta (T-box transcription factor Ta)
- alcamb (activated leukocyte cell adhesion molecule b)
- olig4 (oligodendrocyte transcription factor 4)
- cyp26a1 (cytochrome P450 family 26 subfamily A member 1)
- her1 (hairy-related 1)
- akap12b (A-kinase anchoring protein 12b)
- rarab (retinoic acid receptor, alpha b)

Set: ventral lateral mesoderm
